Compound: 1,3-Diphenylguanidine
Species: Homo sapiens
Database: DSigDB
Evidence: PubChem bioassay activity

Targets (18):
- AHR (aryl hydrocarbon receptor): Potency 8.6349 uM; Potency 11.2202 uM; Potency 12.5893 uM; AhR Potency (uM) 31.0323 uM
- AR (androgen receptor): Potency 1.7229 uM; AR Potency (uM) 2.74561 uM; AR Potency (uM) 4.21632 uM
- CHRM4 (cholinergic receptor muscarinic 4)
- CHRM5 (cholinergic receptor muscarinic 5)
- CRHBP (corticotropin releasing hormone binding protein)
- CRHR2 (corticotropin releasing hormone receptor 2)
- CYP19A1 (cytochrome P450 family 19 subfamily A member 1): Potency 21.6899 uM; Potency 23.7101 uM
- DRD1 (dopamine receptor D1)
- DRD2 (dopamine receptor D2)
- GNA15 (G protein subunit alpha 15)
- MCHR1 (melanin concentrating hormone receptor 1)
- MRGPRX1 (MAS related GPR family member X1)
- NFE2L2 (NFE2 like bZIP transcription factor 2): Ratio Potency (uM) 6.20123 uM; Potency 13.3322 uM; Ratio Potency (uM) 17.4408 uM; Potency 18.8336 uM
- NPBWR1 (neuropeptides B and W receptor 1)
- RGS4 (regulator of G protein signaling 4)
- SMAD3 (SMAD family member 3): Potency 8.9125 uM; Potency 9.2 uM
- TAAR1 (trace amine associated receptor 1)
- TRHR (thyrotropin releasing hormone receptor)
